Organism: Canis lupus familiaris
Source: Gene Ontology annotations
Aspect: biological process
Evidence codes: IBA biological aspect of ancestor; IEA electronic annotation; ISS sequence or structural similarity

Genes annotated directly (5):
- IPO4 (importin 4): involved in, IEA; IBA
- IPO5 (importin 5): involved in, IEA; IBA
- NUP160 (nucleoporin 160): involved in, IBA
- RAN (RAN, member RAS oncogene family): involved in, IBA; IEA; ISS
- TNPO2 (transportin 2): involved in, IEA; IBA

Genes annotated directly: involved in, IBA; IEA (26):
FAM53A, HIKESHI, IPO11, IPO13, IPO7, IPO8, IPO9, LOC119867725, LOC609753, NUP107, NUP133, NUP153, NUP155, NUP188, NUP214, NUP50, NUP62, NUP85, NUP98, NUTF2, POM121C, PRICKLE1, PTTG1IP, RPAIN, SPRN,
TNPO3

Genes annotated directly: involved in, IEA (39):
A0A8I3MZE1, STK3, NUP93, SEC13, KPNA5, KPNA4, LOC119866208, TERT, HEATR3, TRAF3IP2, AKIRIN2, TNPO1, A0A8I3MM34, ATF2, NUP88, BCL3, FAM53B, A0A8I3N3J2, KPNA1, E2F3, A0A8I3N554, NUP62CL, CSE1L, EIF4ENIF1, SIRT6,
TPR, A0A8I3NXY6, GPN3, FAM53C, APPL2, KPNA3, SNUPN, NOTCH1, RANGRF, STAT3, KPNA6, APPL1, KPNB1, KPNA7

Further genes annotated to more specific terms (4):
- A0A8I3PQB1
- NUP35 (nucleoporin 35)
- NUP54 (nucleoporin 54)
- RANBP2 (RAN binding protein 2)

GO term: protein import into nucleus
The directed movement of a protein from the cytoplasm to the nucleus.
Identifier: GO:0006606
Synonyms: establishment of protein localization to nucleus; protein import into cell nucleus; protein nucleus import; protein transport from cytoplasm to nucleus
Parent terms: is a intracellular protein transport; is a protein localization to nucleus; is a import into nucleus; is a establishment of protein localization to organelle
Child terms with annotated genes: NLS-bearing protein import into nucleus (10); ribosomal protein import into nucleus (1)
